# intracellular chloride ion homeostasis

Organism: Schizosaccharomyces pombe
Source: Gene Ontology annotations
Aspect: biological process
Evidence codes: IDA direct assay

A homeostatic process involved in the maintenance of a steady state level of chloride ions within a cell.

Shown not to apply (1):
- prz1 (calcineurin-responsive transcription factor Prz1): involved in, IDA PMID:12637524

Identifier: GO:0030644
Synonyms: cellular chloride ion homeostasis
Parent terms: is a intracellular monoatomic anion homeostasis; is a chloride ion homeostasis
